GO term: skin epidermis development
Species: Rattus norvegicus
Database: Gene Ontology annotations
Description: The process whose specific outcome is the progression of the skin epidermis over time, from its formation to the mature structure.
Identifier: GO:0098773
Parent terms: is a epidermis development; is a epithelium development; part of skin development
Child terms with annotated genes: hair follicle development (98); limb epidermis development (2); establishment of skin barrier (44)
Aspect: biological process
Evidence codes: IEA electronic annotation; IMP mutant phenotype; ISO sequence orthology; ISS sequence or structural similarity

Genes annotated directly (9):
- Ap3b1 (adaptor related protein complex 3 subunit beta 1): acts upstream of or within, ISO
- Cfap100 (cilia and flagella associated protein 100): involved in, ISO
- Dll1 (delta like canonical Notch ligand 1): involved in, ISS; ISO
- Gata6 (GATA binding protein 6): involved in, ISO
- Gba1 (glucosylceramidase beta 1): involved in, IMP PMID:9101438
- Nfkbiz (NFKB inhibitor zeta): involved in, IEA; ISO
- Pikfyve (phosphoinositide kinase, FYVE-type zinc finger containing): involved in, ISO
- Slc39a7 (solute carrier family 39 member 7): involved in, ISS; ISO
- Tp63 (tumor protein p63): acts upstream of or within, ISO

Further genes annotated to more specific terms (136):
- Atp7a (ATPase copper transporting alpha)
- Fst (follistatin)
- Lsr (lipolysis stimulated lipoprotein receptor)
- Cldn4 (claudin 4)
- Sostdc1 (sclerostin domain containing 1)
- Fuz (fuzzy planar cell polarity protein)
- Rbpj (recombination signal binding protein for immunoglobulin kappa J region)
- Krt1 (keratin 1)
- Krt17 (keratin 17)
- Tmprss11f (transmembrane serine protease 11F)
- Pdgfa (platelet derived growth factor subunit A)
- Dlx3 (distal-less homeobox 3)
- Fgfr2 (fibroblast growth factor receptor 2)
- Dsc1 (desmocollin 1)
- Grhl3 (grainyhead-like transcription factor 3)
- Acvr1b (activin A receptor type 1B)
- Fgf10 (fibroblast growth factor 10)
- Tfap2c (transcription factor AP-2 gamma)
- Foxq1 (forkhead box Q1)
- Ncor1 (nuclear receptor co-repressor 1)
- Foxi3 (forkhead box I3)
- Runx1 (RUNX family transcription factor 1)
- Krt28 (keratin 28)
- Cdh3 (cadherin 3)
- Ext1 (exostosin glycosyltransferase 1)
- Gak (cyclin G associated kinase)
- Sos1 (SOS Ras/Rac guanine nucleotide exchange factor 1)
- Dnase1l2 (deoxyribonuclease 1 like 2)
- Egfr (epidermal growth factor receptor)
- Snai1 (snail family transcriptional repressor 1)
- Znf750 (zinc finger protein 750)
- Cldn1 (claudin 1)
- Pla2g10 (phospholipase A2, group X)
- Tmem79 (transmembrane protein 79)
- Abca12 (ATP binding cassette subfamily A member 12)
- Naglu (N-acetyl-alpha-glucosaminidase)
- Gli2 (GLI family zinc finger 2)
- Gnas (GNAS complex locus)
- Sox21 (SRY-box transcription factor 21)
- Ctnnb1 (catenin beta 1)
- Alx4 (ALX homeobox 4)
- Gorab (golgin, RAB6-interacting)
- Alox12b (arachidonate 12-lipoxygenase, 12R type)
- Srf (serum response factor)
- Ldb2 (LIM domain binding 2)
- Aloxe3 (arachidonate epidermal lipoxygenase 3)
- Lgr5 (leucine rich repeat containing G protein coupled receptor 5)
- Nom1 (nucleolar protein with MIF4G domain 1)
- Dsg1 (desmoglein 1)
- Foxe1 (forkhead box E1)
- Krt25 (keratin 25)
- Runx3 (RUNX family transcription factor 3)
- Nsdhl (NAD(P) dependent 3-beta-hydroxysteroid dehydrogenase NSDHL)
- ENSRNOG00000064486
- Nf1 (neurofibromin 1)
- Dkk1 (dickkopf WNT signaling pathway inhibitor 1)
- Il18 (interleukin 18)
- Fa2h (fatty acid 2-hydroxylase)
- Krt16 (keratin 16)
- Stard7 (StAR-related lipid transfer domain containing 7)
- Apcdd1 (APC down-regulated 1)
- Hdac1 (histone deacetylase 1)
- Apc (APC regulator of WNT signaling pathway)
- Psen2 (presenilin 2)
- Intu (inturned planar cell polarity protein)
- Lgr4 (leucine-rich repeat-containing G protein-coupled receptor 4)
- Shh (sonic hedgehog signaling molecule)
- Mif (macrophage migration inhibitory factor)
- Celsr1 (cadherin, EGF LAG seven-pass G-type receptor 1)
- Dspp (dentin sialophosphoprotein)
- Notch1 (notch receptor 1)
- Sox9 (SRY-box transcription factor 9)
- Rela (RELA proto-oncogene, NF-kB subunit)
- Krt27 (keratin 27)
- Hdac3 (histone deacetylase 3)
- Kprp (keratinocyte proline-rich protein)
- Klf4 (KLF transcription factor 4)
- Ngfr (nerve growth factor receptor)
- Pum2 (pumilio RNA-binding family member 2)
- Cd109 (CD109 molecule)
- Ercc2 (ERCC excision repair 2, TFIIH core complex helicase subunit)
- Plec (plectin)
- Hoxc13 (homeobox C13)
- Kdf1 (keratinocyte differentiation factor 1)
- Sfn (stratifin)
- Fzd3 (frizzled class receptor 3)
- Pias4 (protein inhibitor of activated STAT, 4)
- Krt71 (keratin 71)
- Inhba (inhibin subunit beta A)
- Lrp4 (LDL receptor related protein 4)
- Hdac2 (histone deacetylase 2)
- Sav1 (salvador family WW domain containing protein 1)
- Zmpste24 (zinc metallopeptidase STE24)
- Igfbp5 (insulin-like growth factor binding protein 5)
- Zdhhc21 (zDHHC palmitoyltransferase 21)
- Cysrt1 (cysteine rich tail 1)
- Smo (smoothened, frizzled class receptor)
- Dbi (diazepam binding inhibitor, acyl-CoA binding protein)
- Nsun2 (NOP2/Sun RNA methyltransferase 2)
- Lhx2 (LIM homeobox 2)
- Trps1 (transcriptional repressor GATA binding 1)
- Tnfrsf19 (TNF receptor superfamily member 19)
- ENSRNOG00000064129
- Rhbdf2 (rhomboid 5 homolog 2)
- Vangl2 (VANGL planar cell polarity protein 2)
- Sox18 (SRY-box transcription factor 18)
- Ncor2 (nuclear receptor co-repressor 2)
- Grhl1 (grainyhead-like transcription factor 1)
- Pnpla1 (patatin like domain 1, omega-hydroxyceramide transacylase)
- Dicer1 (dicer 1 ribonuclease III)
- Lamc1 (laminin subunit gamma 1)
- Myo5a (myosin VA)
- Flg (filaggrin)
- Cyp26b1 (cytochrome P450, family 26, subfamily b, polypeptide 1)
- Casp14 (caspase 14)
- Ctsl (cathepsin L)
- Lama5 (laminin subunit alpha 5)
- Fzd6 (frizzled class receptor 6)
- Wnt10a (Wnt family member 10A)
- Ugcg (UDP-glucose ceramide glucosyltransferase)
- Edaradd (EDAR associated via death domain)
- Cdh1 (cadherin 1)
- Trpc4ap (transient receptor potential cation channel, subfamily C, member 4 associated protein)
- Tgfb2 (transforming growth factor, beta 2)
- Edar (ectodysplasin-A receptor)
- Tmprss13 (transmembrane serine protease 13)
- Dmkn (dermokine)
- Bcl2 (BCL2, apoptosis regulator)
- Eda (ectodysplasin-A)
- Dsg4 (desmoglein 4)
- Elovl1 (ELOVL fatty acid elongase 1)
- Fgf7 (fibroblast growth factor 7)
- Foxn1 (forkhead box N1)
- Col6a1 (collagen type VI alpha 1 chain)
- Ldb1 (LIM domain binding 1)
- Alox12 (arachidonate 12-lipoxygenase, 12S type)
